# negative regulation of NIK/NF-kappaB signaling

Organism: Homo sapiens
Source: miEAA, miRPathDB GO Biological process mature

microRNAs (3):
- hsa-miR-15a-5p
- hsa-miR-15b-5p
- hsa-miR-195-5p
